# SOX10 (SRY-box transcription factor 10)

Organism: Homo sapiens
Source: ChEA3 tissue library, upper GI
Content: genes co-expressed with the factor in samples of this tissue

Co-expressed genes (300):
RP11-93H12.3 OR6C4 RP11-678D18.1 CTD-2315A10.2 AC245015.1 CEP57L1P1 RP11-440K22.1 RP11-432F4.2 CTC-448F2.3 RPL21P109 RP11-451O13.1 CD200R1L LAMP5 S100B RP11-296O14.1 BCAN GAPDHP39 RP13-75G22.1 SLC22A10 TEKT5 RP11-134F2.7 RP11-570P14.1 CTC-260E6.2 COL20A1 AC108039.1
AC105399.2 OR10R1P RP11-83J16.1 RP11-446E24.4 HEY1 AC007560.1 RP13-140E4.1 SHC4 PLP1 RPSAP43 RP11-435F13.2 SEPTIN7P7 KRT8P36 TMEM253 ROPN1 NTSR1 CTC-493P15.2 GIPC3 CDH19 OLFML2A MINAR1 LSM1P1 RP11-104G3.7 RP3-393P12.1 LHFPL3
PAQR6 KCNQ2 SORCS1 RTP4 RP11-466F5.3 FOXD3 CTC-260E6.9 CD79B RIIAD1 SCHIP1 PABPC3 KCND1 MATN4 GAS7 RP11-864G5.1 ABCD2 PTPRZ1 RBM44 LRRC72 SOCS5P2 RP11-158I3.1 PLCB4 OR1N2 FMO1 HMGB1P37
CYP4A11 HEY2 C16orf78 STAP1 GAPDHP60 SHD MROH9 RP11-299H22.3 COL25A1 GDPD4 RP11-538P18.1 CERKL ADAM22 RP4-535B20.2 TMOD2 RPL21P71 PSG4 TTYH1 RPL21P129 MYH8 RP11-15K19.2 CTD-2207L17.1 EIF3EP1 LGI4 TLCD5
C19orf81 ARR3 POP5 VGLL3 RP13-33H18.1 NRXN1 RPL7P24 RTL8B SPOCK3 SLC12A3 NKAIN3 ABCA8 RPL23AP49 DPPA2 ZNF195 LYPD1 CEP295NL SEMA5B VMAC COL22A1 PDLIM1P4 POLE3 TET2 VDAC1P4 HLA-DOA
SLC35F1 TNRC18P2 AP1S2 SAMD1 KLHDC8B ZNF852 HDDC2 HOXA13 ZNF227 MESP2 FAM181A SLFN13 CTD-2545M3.6 RP11-182N22.7 CTCF KDF1 PDHB NBPF17P TCF4 GRIK3 SLC12A5 PCDH19 RPL17P25 SLC22A3 MXI1
PPA2 EGFLAM RP11-23E10.4 SYNPR SLC13A1 APOBEC4 COG5 RP1-168P16.3 MEF2B CEP89 RP11-958N24.2 NES ACOX2 NAP1L6P OR2A1 IRX3 PNPLA5 B3GAT2 MEGF10 SF3A1 HNRNPCP1 POLE2 ADNP2 COMMD8 CACNB1
LIN7B PMP2 KIF4A SPMIP6 ZNF536 GRIK4 R3HDM2P2 TMSB15A RP11-361M4.1 CDRT4 SKP2 OR7A5 DLX2 ZNF160 FRAS1 TOMM7 MC2R SYN3 COL28A1 SEC14L3 CXXC5 RP11-455G16.1 SPTSSB TUBB1 CHST14
ARPC5 AC092155.1 BEND3P1 KLHDC8A BORCS8-MEF2B CFAP95 ARMC1 C11orf97 ST3GAL6 RASSF4 MYBL1 DRAM2 CCDC141 LMBRD2 RP11-507E23.1 VMA21 CTNNAL1 SMARCB1 ZBTB44 DEK ANKRD36BP2 CHST1 SCAND3P1 RP4-583P15.15 UPF3B
PRIMA1 PTPRVP RAB20 TRAPPC13 MOB4 KIAA0319 ARMC12 MPV17L2 MAPRE2 DZANK1 ING2 CTD-2213F21.1 TSEN54 RP11-311P8.2 TFCP2 RP11-638L3.4 ST13P21 E2F3 ITGA4 DNM1P34 HSPBP1 POLR2H RLBP1 CSMD1 KCNMB3P1
ZNF775 RPS4XP19 TIGIT AC091493.1 MRAS DET1 MTND5P10 SLC15A3 ADGRG6 ZNF683 LMO2 RGCC TRIM36 HAND2 B3GALT2 TPM4P1 NKAIN4 AKAP14 UTP6 SAMD9L CSMD2 AC008565.1 GS1-393G12.13 PPIL4 BMP8B
LPL PPP1R2P4 STAC DYDC2 CPVL KB-67B5.12 CTDSPL2 ZNF28 DMRTC1 ZNF18 SLC19A1 RPS2P4 GNG2 VEZF1 ZFHX4 MYO18A RP11-62E14.2 GREB1 PCSK6 CTD-2583A14.10 OR7E104P EVA1A MKRN2 CRISPLD1 DNAJC1
